Organism: Candidozyma auris
Source: Gene Ontology annotations
Aspect: biological process
Evidence codes: IEA electronic annotation

Genes annotated directly (3):
- RAS1 (Ras family GTPase RAS1): acts upstream of or within, IEA
- B9J08_000984: acts upstream of or within, IEA
- CDC25: acts upstream of or within, IEA

GO term: positive regulation of pheromone response MAPK cascade
Any process that activates or increases the frequency, rate or extent of a pheromone response MAPK cascade.
Identifier: GO:0062038
Parent terms: is a positive regulation of MAPK cascade; is a regulation of pheromone response MAPK cascade
Regulates: positively regulates pheromone response MAPK cascade
